# autosomal recessive distal renal tubular acidosis 3 with or without sensorineural hearing loss

Organism: Caenorhabditis elegans
Source: Alliance of Genome Resources disease annotations
Evidence codes: IEA electronic annotation

A renal tubular transport disease characterized by the failure of the kidney to produce an appropriately acid urine in the presence of systemic metabolic acidosis or after acid loading, due to failure of hydrogen ion secretion or bicarbonate reabsorption in the distal nephron that has material basis in homozygous mutation in the ATP6N1B gene on chromosome 7q34.

Associated genes (3):
- vha-5 (V-type proton ATPase 116 kDa subunit a 2): implicated via orthology, IEA based on ATP6V0A4 (Hsa)
- vha-6 (V-type proton ATPase 116 kDa subunit a 3): implicated via orthology, IEA based on ATP6V0A4 (Hsa)
- unc-32 (V-type proton ATPase 116 kDa subunit a 1): implicated via orthology, IEA based on ATP6V0A4 (Hsa)

Identifier: DOID:0061166
Synonyms: distal renal tubular acidosis 3, autosomal recessive; DRTA3; RENAL TUBULAR ACIDOSIS, DISTAL, 3, WITH OR WITHOUT SENSORINEURAL HEARING LOSS; RTADR
Parent terms: is a autosomal recessive disease; is a sensorineural hearing loss; is a Distal Renal Tubular Acidosis
